cellular response to reactive oxygen species
Macaca mulatta, Gene Ontology annotations

Any process that results in a change in state or activity of a cell (in terms of movement, secretion, enzyme production, gene expression, etc.) as a result of a reactive oxygen species stimulus. Reactive oxygen species include singlet oxygen, superoxide, and oxygen free radicals.

Identifier: GO:0034614
Synonyms: cellular response to active oxygen species; cellular response to AOS; cellular response to reactive oxidative species; cellular response to reactive oxygen intermediate; cellular response to ROI; cellular response to ROS
Parent terms: is a response to reactive oxygen species; is a cellular response to oxidative stress; is a cellular response to oxygen-containing compound
Child terms with annotated genes: cellular response to hydrogen peroxide (28); cellular response to oxygen radical (15); programmed cell death in response to reactive oxygen species (4)
Aspect: biological process
Evidence codes: IEA electronic annotation

Genes annotated directly: involved in, IEA (27):
- ATM (ATM serine/threonine kinase)
- CRYGD (crystallin, gamma D)
- ERCC6L2 (ERCC excision repair 6 like 2)
- FER (FER tyrosine kinase)
- FOS (Fos proto-oncogene, AP-1 transcription factor subunit)
- GPR37 (G protein-coupled receptor 37)
- GPR37L1 (G protein-coupled receptor 37 like 1)
- LRRK2 (leucine rich repeat kinase 2)
- MAPK8 (mitogen-activated protein kinase 8)
- MAPK9 (mitogen-activated protein kinase 9)
- MMP3 (matrix metallopeptidase 3)
- MT3 (metallothionein 3)
- OGG1 (8-oxoguanine DNA glycosylase)
- PDK2 (pyruvate dehydrogenase kinase 2)
- PEX10 (peroxisomal biogenesis factor 10)
- PEX12 (peroxisomal biogenesis factor 12)
- PEX13 (peroxisomal biogenesis factor 13)
- PEX14 (peroxisomal biogenesis factor 14)
- PEX2 (peroxisomal biogenesis factor 2)
- PEX5 (peroxisomal biogenesis factor 5)
- PRDX3 (peroxiredoxin 3)
- PRDX5 (peroxiredoxin 5)
- PTPRK (protein tyrosine phosphatase receptor type K)
- RPS3 (ribosomal protein S3)
- SRC (SRC proto-oncogene, non-receptor tyrosine kinase)
- TET1 (tet methylcytosine dioxygenase 1)
- UCP1 (uncoupling protein 1)

Further genes annotated to more specific terms (44):
- A0A5F8AKU6
- ABL1 (ABL proto-oncogene 1, non-receptor tyrosine kinase)
- ADPRS (ADP-ribosylserine hydrolase)
- ANKZF1 (ankyrin repeat and zinc finger peptidyl tRNA hydrolase 1)
- APOA4 (apolipoprotein A4)
- CAT (catalase)
- CCS (copper chaperone for superoxide dismutase)
- CYGB (cytoglobin)
- CYP1B1 (cytochrome P450 family 1 subfamily B member 1)
- ECT2 (epithelial cell transforming 2)
- EDN1 (endothelin 1)
- FABP1 (fatty acid binding protein 1)
- FXN (frataxin)
- HDAC6 (histone deacetylase 6)
- IL6 (interleukin 6)
- MAP2K4 (mitogen-activated protein kinase kinase 4)
- MAP3K5 (mitogen-activated protein kinase kinase kinase 5)
- MAPK13 (mitogen-activated protein kinase 13)
- MAPK7 (mitogen-activated protein kinase 7)
- MB (myoglobin)
- NET1 (neuroepithelial cell transforming 1)
- NFE2L2 (NFE2 like bZIP transcription factor 2)
- NOS3 (nitric oxide synthase 3)
- NQO1 (NAD(P)H quinone dehydrogenase 1)
- PARK7 (Parkinsonism associated deglycase)
- PDCD10 (programmed cell death 10)
- PJVK (pejvakin)
- PLEKHA1 (pleckstrin homology domain containing A1)
- PPEF2 (protein phosphatase with EF-hand domain 2)
- PPIF (peptidylprolyl isomerase F)
- PRDX1 (peroxiredoxin 1)
- PRDX2 (peroxiredoxin 2)
- PRKCD (protein kinase C delta)
- RELA (RELA proto-oncogene, NF-kB subunit)
- RIPK1 (receptor interacting serine/threonine kinase 1)
- SETX (senataxin)
- SIRT1 (sirtuin 1)
- SOD1 (superoxide dismutase 1)
- SOD2 (superoxide dismutase 2)
- SOD3 (superoxide dismutase 3)
- STK25 (serine/threonine kinase 25)
- TNFAIP3 (TNF alpha induced protein 3)
- TRPA1 (transient receptor potential cation channel subfamily A member 1)
- TRPM2 (transient receptor potential cation channel subfamily M member 2)
